Organism: Homo sapiens
Source: Enrichr library Jensen COMPARTMENTS
Set type: proteins located in a subcellular compartment
Resource: http://compartments.jensenlab.org/

Genes (29):
- ARG1 (arginase 1)
- ASL (argininosuccinate lyase)
- FES (FES proto-oncogene, tyrosine kinase)
- ACAA2 (acetyl-CoA acyltransferase 2)
- ENO1 (enolase 1)
- FBL (fibrillarin rRNA 2'-O-methyltransferase)
- FXYD5 (FXYD domain containing ion transport regulator 5)
- OAT (ornithine aminotransferase)
- PKNOX1 (PBX/knotted 1 homeobox 1)
- PADI2 (peptidyl arginine deiminase 2)
- ALDOA (aldolase, fructose-bisphosphate A)
- CD7 (CD7 molecule)
- CPS1 (carbamoyl-phosphate synthase 1)
- ALDOB (aldolase, fructose-bisphosphate B)
- HSPA4 (heat shock protein family A (Hsp70) member 4)
- ACAT1 (acetyl-CoA acetyltransferase 1)
- P4HB (prolyl 4-hydroxylase subunit beta)
- ACAA1 (acetyl-CoA acyltransferase 1)
- ENGASE (endo-beta-N-acetylglucosaminidase)
- ASS1 (argininosuccinate synthase 1)
- ABCB11 (ATP binding cassette subfamily B member 11)
- PNP (purine nucleoside phosphorylase)
- GAPDH (glyceraldehyde-3-phosphate dehydrogenase)
- OTC (ornithine transcarbamylase)
- TOMM20 (translocase of outer mitochondrial membrane 20)
- NAGS (N-acetylglutamate synthase)
- ALDOC (aldolase, fructose-bisphosphate C)
- HSPD1 (heat shock protein family D (Hsp60) member 1)
- SLC25A13 (solute carrier family 25 member 13)

Set: Ornithine carbamoyltransferase complex
